# ELF1 (E74 like ETS transcription factor 1)

Organism: Homo sapiens
Source: ChEA3 tissue library, ovary
Content: genes co-expressed with the factor in samples of this tissue

Co-expressed genes (300):
PAN3, ZMYM5, PGGT1B, BROX, ABI1, PIAS1, ZNF184, TAX1BP1, PPP3CA, LMBRD1, PPIL4, ITSN2, USPL1, MTIF3, NAMPT, LAMTOR3, TMEM59, CASP1, STXBP3, TADA1, PTEN, NCK1, SP110, C6orf62, CARD16,
TMBIM6, MIER1, PDCD10, METTL18, LAMP2, SUCLA2, SKIL, ATF6, ACVR2A, ARMC8, KLF10, MAK, FAM81B, MBNL2, UFL1, SCP2, PARP4, JMJD1C, COQ10B, GORAB, STAM2, ARFIP1, CAB39L, SBNO1, NOL8,
ZNF267, B2M, RNF13, UBE2B, PDS5B, ING3, DAZAP2, COG6, TM9SF2, MYNN, RABL3, YIPF1, TMEM60, CNOT4, GPBP1, DCP1A, SRFBP1, BCL10, TRAF6, MED4, TOB1, UFM1, TMBIM4, NAMPTP1, YPEL5,
SPART, ANKRA2, AKAP11, SOX4, HIBCH, ABHD13, ELF3, MPZL3, FBXO3, EXOSC8, SLC30A7, CACUL1, ARL6IP5, PNRC2, RP11-544M22.13, SUPT20H, NMI, RNF141, GDAP2, SDCBP, ZMYM2, GTF2IP4, WDR48, GLUL, UBXN2B,
MOSPD1, CHP1, DAAM1, STK17B, IKZF5, SEC22B, MTPAP, RIOX2, RBM39, ALG6, IRF9, KIFAP3, MYO6, FOXN2, DERA, C14orf39, NRBF2, KLHL28, DRAM2, HERPUD1, LL22NC03-80A10.6, CDC42, CLDND1, DNALI1, RBPJ,
CWC22, ZNF143, VWA5A, CFI, ARRDC3, PDSS2, RAP2B, TMEM50B, SGPL1, SRSF10, AFTPH, NAALADL2, DCUN1D1, ZNG1A, FAM133B, FRMD4B, ATP6V1G1, PHF11, TVP23B, CENPC, RNLS, COPB2, IQCK, COG3, USP15,
CXADR, DNAJC3, AASDH, PPP1R36, ZNF140, TPP2, CGRRF1, TMEM144, ZNF474, OBI1, SELENOK, TANK, FBXL3, RAMAC, ARF6, LAPTM4A, FCGR1CP, UBE2D3, NFE2L2, RIOK3, TES, LY96, ERCC5, FTL, ZNF148,
GCC2, BTBD8, SLC39A11, SHTN1, RRAGB, MAP3K8, ZNF292, ZNF468, COPB1, LIMS4, NCOA1, SAP18, DSG2, WASHC3, AZIN1, LRIF1, ARID2, CAPSL, SLC31A2, RAB5A, GOLGA4, TSC22D1, SPCS2, SHOC2, IRF6,
TBL1XR1, FAM204A, CDADC1, ARID5B, TBK1, ARSH, AGR3, CBLL1, TBC1D23, ZC3H14, CAPZA1, TDRD7, DAD1, IFITM1, SRI, BBX, AP5M1, CDC26, MAP3K13, MED23, H3-3B, SAT1, UBXN4, EEA1, OSCP1,
SEC31A, SLC71A1, LCP1, PPP1CB, TMED10, CAPZA2, TMEM87A, ST7, POGLUT1, RP11-234B24.6, HELQ, MIA2, EAPP, C1orf162, NCOA7, SLC35B3, TBPL1, EDEM2, TTC39C, TLR3, TAF1A, FKBP1C, MEIKIN, HERPUD2, SH3BGRL,
TGDS, RNASE1, NGDN, ARF4, CCN6, TMEM35B, GPBP1L1, GOLGB1, VNN2, ABCA1, HLA-DMA, CLDN12, USP4, ADAM17, S100A11, CYSTM1, FCGR1A, PSME2, SMIM22, ARLN, TRAV27, LNX1, PUM1, TMEM39A, AIF1,
MAP3K19, ZNF600, SENP7, EXPH5, RBM7, LIN7C, CNOT6L, CALM2, DHRS3, APOOL, TDRD3, PAPOLG, ZBTB33, COMMD6, MFSD8, SYPL1, LTN1, MORC3, GCNT1, MMADHC, PLSCR1, SPATS1, SEPTIN7, NPC2, VPS26A
